# Small cell carcinoma of lung

Organism: Homo sapiens
Source: DisGeNET, curated associations
Class: Neoplastic Process

Associated genes (54):
- RB1 (RB transcriptional corepressor 1): score 0.72; CGI, CTD, ORPHANET; 3 papers
- TP53 (tumor protein p53): score 0.70; CTD, ORPHANET; 3 papers
- PTEN (phosphatase and tensin homolog): score 0.50; CTD; 1 papers
- ASCL1 (achaete-scute family bHLH transcription factor 1): score 0.40; CTD; 1 papers
- EGFR (epidermal growth factor receptor): score 0.40; CTD; 1 papers
- INSM1 (INSM transcriptional repressor 1): score 0.40; CTD; 1 papers
- KIT (KIT proto-oncogene, receptor tyrosine kinase): score 0.40; CTD; 1 papers
- MYCL (MYCL proto-oncogene, bHLH transcription factor): score 0.40; CTD; 1 papers
- SMARCA4 (SWI/SNF related BAF chromatin remodeling complex subunit ATPase 4): score 0.40; CTD; 1 papers
- SOX2 (SRY-box transcription factor 2): score 0.40; CTD; 1 papers
- AKT1 (AKT serine/threonine kinase 1): score 0.39; CGI; 0 papers
- AVP (arginine vasopressin): score 0.39; CTD; 1 papers
- FGFR1 (fibroblast growth factor receptor 1): score 0.38; CTD; 1 papers
- ELAVL2 (ELAV like RNA binding protein 2): score 0.35; CTD; 1 papers
- CREBBP (CREB binding lysine acetyltransferase): score 0.33; CTD; 1 papers
- CKB (creatine kinase B): score 0.31; CTD; 1 papers
- KHSRP (KH-type splicing regulatory protein): score 0.31; CTD; 1 papers
- SLIT2 (slit guidance ligand 2): score 0.31; CTD; 1 papers
- CDYL (chromodomain Y like): score 0.31; CTD; 1 papers
- MYO18B (myosin XVIIIB): score 0.31; UNIPROT; 0 papers
- TMEM132D (transmembrane protein 132D): score 0.31; CTD; 1 papers
- TAF1L (TATA-box binding protein associated factor 1 like): score 0.31; UNIPROT; 0 papers
- ADCY1 (adenylate cyclase 1): score 0.30; CTD; 1 papers
- RUNX1T1 (RUNX1 partner transcriptional co-repressor 1): score 0.30; CTD; 1 papers
- COL4A2 (collagen type IV alpha 2 chain): score 0.30; CTD; 1 papers
- CSF3 (colony stimulating factor 3): score 0.30; CTD; 1 papers
- DMPK (DM1 protein kinase): score 0.30; UNIPROT; 0 papers
- EP300 (EP300 lysine acetyltransferase): score 0.30; CTD; 1 papers
- EPHA7 (EPH receptor A7): score 0.30; CTD; 1 papers
- EPHB3 (EPH receptor B3): score 0.30; UNIPROT; 0 papers
- FER (FER tyrosine kinase): score 0.30; UNIPROT; 0 papers
- GRIK3 (glutamate ionotropic receptor kainate type subunit 3): score 0.30; CTD; 1 papers
- GRM8 (glutamate metabotropic receptor 8): score 0.30; CTD; 1 papers
- ID2 (inhibitor of DNA binding 2): score 0.30; CTD; 1 papers
- KMT2A (lysine methyltransferase 2A): score 0.30; CTD; 1 papers
- TP73 (tumor protein p73): score 0.30; ORPHANET; 1 papers
- TTN (titin): score 0.30; UNIPROT; 0 papers
- RIMS2 (regulating synaptic membrane exocytosis 2): score 0.30; CTD; 1 papers
- BCLAF1 (BCL2 associated transcription factor 1): score 0.30; CTD; 1 papers
- NDRG1 (N-myc downstream regulated 1): score 0.30; CTD; 1 papers
- RASSF8 (Ras association domain family member 8): score 0.30; CTD; 1 papers
- DIP2C (DIP2 acetate--CoA ligase C (putative)): score 0.30; CTD; 1 papers
- SATB2 (SATB homeobox 2): score 0.30; CTD; 1 papers
- CNTNAP2 (contactin associated protein 2): score 0.30; CTD; 1 papers
- TAOK3 (TAO kinase 3): score 0.30; UNIPROT; 0 papers
- KIF21A (kinesin family member 21A): score 0.30; CTD; 1 papers
- STK31 (serine/threonine kinase 31): score 0.30; UNIPROT; 0 papers
- PAK6 (p21 (RAC1) activated kinase 6): score 0.30; UNIPROT; 0 papers
- PLSCR4 (phospholipid scramblase 4): score 0.30; CTD; 1 papers
- ZDBF2 (zinc finger DBF-type containing 2): score 0.30; CTD; 1 papers
- POMK (protein O-mannose kinase): score 0.30; UNIPROT; 0 papers
- TTBK2 (tau tubulin kinase 2): score 0.30; UNIPROT; 0 papers
- COL22A1 (collagen type XXII alpha 1 chain): score 0.30; CTD; 1 papers
- LYRM9 (LYR motif containing 9): score 0.30; CTD; 1 papers

UMLS: C0149925
